mutation frequency: increased rate
Saccharomyces cerevisiae S288C, Saccharomyces Genome Database phenotype annotations

The frequency with which mutations occur.

Genes whose perturbation gives this phenotype (15):
- BNI1 (formin BNI1): null, heterozygous diploid, elevated global mutation frequency with increased frequency of point mutations indicative of genetic PMID:30700905
- CIN1 (Cin1p): null, heterozygous diploid, elevated global mutation frequency with increased frequency of point mutations indicative of genetic PMID:30700905
- CRZ1 (DNA-binding transcription factor CRZ1): null, heterozygous diploid, elevated global mutation frequency with increased frequency of point mutations indicative of genetic PMID:30700905
- GEM1 (ERMES complex Ca(2+)-binding regulatory GTPase GEM1): null, heterozygous diploid, elevated global mutation frequency with increased frequency of point mutations indicative of genetic PMID:30700905
- MUS81 (Mus81p): null, heterozygous diploid, elevated global mutation frequency with increased frequency of point mutations indicative of genetic PMID:30700905
- NFS1 (cysteine desulfurase): null, heterozygous diploid, elevated global mutation frequency with increased frequency of point mutations indicative of genetic PMID:30700905
- POM152 (Pom152p): null, heterozygous diploid, elevated global mutation frequency with increased frequency of point mutations indicative of genetic PMID:30700905
- RAD30 (DNA-directed DNA polymerase eta): null, homozygous diploid, CAN1 forward mutation assay, increased rate during meiosis PMID:31932974
- RAD54 (DNA-dependent ATPase RAD54): null, homozygous diploid, CAN1 forward mutation assay, 51.4 x 10-7 mutations per cell division PMID:31932974
- REV3 (DNA-directed DNA polymerase): null, homozygous diploid, CAN1 forward mutation assay, increased rate during meiosis PMID:31932974
- RFS1 (flavodoxin-like fold family protein): null, heterozygous diploid, elevated frequency of point mutations indicative of genetic instability PMID:30700905
- SEC16 (COPII coat assembly protein SEC16): null, heterozygous diploid, elevated global mutation frequency with increased frequency of point mutations indicative of genetic PMID:30700905
- SNF2 (SWI/SNF catalytic subunit SNF2): null, heterozygous diploid, elevated global mutation frequency with increased frequency of point mutations indicative of genetic PMID:30700905
- TSA1 (thioredoxin peroxidase TSA1): null, heterozygous diploid, elevated global mutation frequency with increased frequency of point mutations indicative of genetic PMID:30700905
- UME6 (DNA-binding transcriptional regulator UME6): null, heterozygous diploid, elevated global mutation frequency with increased frequency of point mutations indicative of genetic PMID:30700905
